regulation of chromatin silencing at telomere (GO:0031938)
Drosophila melanogaster, FlyEnrichr library GO Biological Process GeneRIF Predicted zscore

Set type: genes predicted for the term from their co-expression with genes already linked to it

Genes (10):
Chro, CoRest, gro, Ino80, mbt, nito, polo, polybromo, Prp40, Top2
